# mammary gland epithelial cell proliferation

Organism: Homo sapiens
Source: Harmonizome dataset GO Biological Process Annotations 2015
Set type: biological process

The multiplication or reproduction of mammary gland epithelial cells, resulting in the expansion of a cell population. Mammary gland epithelial cells make up the covering of surfaces of the mammary gland. The mammary gland is a large compound sebaceous gland that in female mammals is modified to secrete milk. (Gene Ontology, GO_0033598)

Genes (14):
ID2, ESR1, TNFSF11, WNT5A, CCND1, CHUK, EPHA2, CEBPB, TFAP2C, AREG, BTRC, STAT6, MED1, MAPK1

Link: http://amigo.geneontology.org/amigo/term/GO:0033598
